Relations of Homo sapiens SLC35D1 in curated interaction databases, through Pathway Commons

SLC35D1 interacts with ESR2 (BioGRID) [PMID 29509190]; HNF4A (BIND) [PMID 14988562]; TRIM25 (BioGRID) [PMID 29117863].